Organism: Drosophila melanogaster
Source: Alliance of Genome Resources disease annotations
Evidence codes: IEA electronic annotation

Associated genes (1):
- p120ctn (p120 catenin): implicated via orthology, IEA based on CTNND1 (Hsa)

Disease: blepharocheilodontic syndrome 2
A blepharocheilodontic syndrome that has material basis in heterozygous mutation in the CTNND1 gene on chromosome 11q12.
Identifier: DOID:0080346
Synonyms: BCDS2; CTNND1-related condition
Parent terms: is a blepharocheilodontic syndrome
